embryonic skeletal joint development
Gallus gallus, Gene Ontology annotations

The process, occurring during the embryonic phase, whose specific outcome is the progression of the skeletal joints over time, from formation to mature structure.

Identifier: GO:0072498
Parent terms: is a embryonic skeletal system development
Child terms with annotated genes: embryonic skeletal joint morphogenesis (6)
Aspect: biological process
Evidence codes: IEA electronic annotation; IMP mutant phenotype

Genes annotated directly (2):
- WNT9A (Wnt family member 9A): involved in, IMP PMID:11239392
- OSR1 (odd-skipped related transciption factor 1): involved in, IEA

Further genes annotated to more specific terms (5):
- HOXD11 (homeobox D11)
- CTNNB1 (catenin beta 1)
- NOG (noggin)
- HOXA11 (homeobox A11)
- HOXC11 (homeobox C11)
